ZIC1 (Zic family zinc finger 1)
Homo sapiens, ChEA3 tissue library, osteoblast

Content: genes co-expressed with the factor in samples of this tissue

Co-expressed genes (300):
ZIC4, PRRX1, AUTS2, CYYR1, SYNDIG1, RP11-266L9.6, CHRD, CCNI, INSYN1, IL18RAP, PRKD3, HDAC4, SCML2P2, DOK6, ZNF664, MN1, MSX2, PDE7B, CHMP1B, GAS2, GHR, LCMT1, LHCGR, TMOD3, MBP,
OLFML1, OLFML2A, ANO2, EYA4, S100P, PPP2R1B, PTGER4, KCND3, FLRT3, CMKLR1, GNAL, TMEM50A, IGF1, TIMP2, PLXNA4, TGM5, PALM, RP11-266L9.3, SCCPDH, MDFIC, SLC5A9, MROH8, SMTNL2, TRABD2B, FGF18,
ADSS2, MYLIP, USP25, INSRR, KAZN, ST6GALNAC2, BMS1P3, CACNA2D3, CNTNAP2, UNC5D, ALDH3A2, GUCY1B1, ZNF300P1, IGFBP5, ADCY2, TENM2, RCBTB2, PDE4D, KIF28P, SLC2A12, KIAA1217, EPHX1, GALNT1, RP11-96C23.11, COMMD2,
PAX1, SLC12A1, TGFB3, DIRAS2, PLPP3, THRB, COL14A1, UBTD2, TMOD2, HLF, FXYD1, IL18R1, CNR1, EIF1, RANBP9, PDE8A, ALCAM, PEBP4, FGF9, STK17A, NAB1, SLITRK6, SHISAL1, SIK2, C11orf87,
ARHGAP21, ZNF592, WASF2, MISP, MTNR1B, SIX2, SEC22C, ABCC2, PIK3C2B, CAMK1D, RHOBTB2, KLHL13, TFAMP1, FGF7, ZNF501, ZNF34, BTC, ROCK2, TEX36, HS6ST1, PAQR5, TSPAN11, MROH9, NEO1, PPEF1,
RP11-310H4.6, FGFR3, PROSER2, KLF3, SLC30A1, CTBP2, TMEM184A, SPSB4, ARHGAP17, HS6ST2, RADIL, PTH1R, PTPRG, ECM2, METTL4, THPO, TTYH2, RP11-835E18.4, CSGALNACT1, RFX2, GAREM1, LAPTM4A, CBX3P2, CRTC3, RBMS1,
GAP43, LURAP1L, TUBBP6, STK24, ZDHHC14, EN1, DESI2, PSD2, TBPL1, NOD1, RP11-1042B17.2, BASP1, ARHGAP28, TNXB, FNDC1, GPR20, CDC50B, NPAS3, PLXNA2, EDNRA, MYO5B, LRRC8D, SPTLC3, MLXIPL, TLL2,
FOXC1, FRMD4B, VWA5A, IRX4, JAKMIP3, RP11-795F19.5, DDAH2, KCNMB2, LRP4, ZBED3, PRKCH, LMX1B, SLC1A7, WSCD2, RDX, C1QTNF3, SLC35G1, VN1R38P, ATP5PBP5, AK1, GPRC5A, ZC3H12B, ATG4C, CEP68, SESTD1,
PCSK9, GMDS, RNF13, ACOT12, SEMA3F, C22orf23, GPC3, RSPO2, RAB7B, HMGB3P20, EMC2, LAMP5, PKDCC, MYLK4, RAB14, PABIR1, ZNF317P1, SLC9A2, KRTAP13-4, RP3-468K18.7, SULF2, VN1R83P, ASNSD1, KSR1, PLEKHG1,
SLC47A1, MYL3, RASSF2, PGAP1, DHX36, AC006262.11, NHSL2, FCF1P2, RAB31, TEAD1, VAPB, MID1, NGEF, SYBU, OR8G5, PIGK, NPNT, RWDD4, ID4, LMBRD1, FAT4, FREM1, DCLRE1A, NACAD, PSAT1,
RFX3, THEM5, NTRK1, NQO1, OLFML3, SIPA1L2, FBXL7, SIX1, PLEKHG4, SDHDP6, ZNF521, ECRG4, SUCLA2, NPR3, CNTNAP5, ZNF704, MTNAP1, AASDHPPT, SESN3, FAT2, HMCN1, SERPINI1, ZNF705A, ADAMTS3, ARHGAP23,
SLC23A2, PHC1, RFXAP, SOX6, TINF2, FHL1, TMEM74, ABCA8, GPR37, MEGF9, RCAN2, KIAA0319, KLF4, GEMIN8P4, LTC4S, FGF10, C21orf140, PRR5L, GRIFIN, SLC7A11, LEPR, ST6GAL1, LDLRAD4, PHGDH, ANXA7
